Phenotype: absent mesencephalic trigeminal nucleus
Species: Mus musculus
Database: Mouse Genome Informatics, Mammalian Phenotype annotations of single-gene genotypes
Description: missing group of sensory neurons residing in a long, narrow plate in the midbrain; axons pass with the trigeminal nerve
Identifier: MP:0000908
Parent terms: is a abnormal trigeminal V mesencephalic nucleus morphology

Genes whose perturbation gives this phenotype (1):
- Lef1 (lymphoid enhancer binding factor 1): Lef1<tm1Rug>/Lef1<tm1Rug> PMID:7958926
